Disease: familial temporal lobe epilepsy 5
Species: Saccharomyces cerevisiae S288C
Database: Alliance of Genome Resources disease annotations
Description: A temporal lobe epilepsy that has material basis in heterozygous mutation in the CPA6 gene on chromosome 8q13.
Identifier: DOID:0060752
Synonyms: ETL5
Parent terms: is a autosomal dominant disease; is a autosomal recessive disease; is a temporal lobe epilepsy
Evidence codes: IEA electronic annotation

Associated genes (1):
- ECM14 (putative metallocarboxypeptidase): implicated via orthology, IEA based on CPA6 (Hsa)
